Organism: Homo sapiens
Source: Alliance of Genome Resources disease annotations
Evidence codes: IAGP association of genotype and phenotype

Associated genes (1):
- WNK3 (WNK lysine deficient protein kinase 3): implicated, IAGP

Disease: Prieto syndrome
A syndromic X-linked intellectual disability characterized by intellectual disability, facial dysmorphism, patella luxation, clinodactyly, subcortical cerebral atrophy, and abnormal growth of the teeth that has material basis in hemizygous mutation in the WNK3 gene on chromosome Xp11.
Identifier: DOID:0060805
Synonyms: MRXS2; Prieto-Badia-Mulas syndrome; Prieto X-linked mental retardation syndrome; PRS; WNK3-RELATED CONDITION; X-linked dysmorphic syndrome with mental retardation
Parent terms: is a syndromic X-linked intellectual disability; is a X-linked recessive disease; is a syndrome; is a Craniofacial Abnormalities
